Homozygous familial hypercholesterolemia ORPHA:391665
Homo sapiens, Enrichr library Orphanet Augmented 2021

Set type: genes associated with a disease
Resource: http://www.orphadata.org/

Genes (104):
C8A, PRODH2, TM4SF5, FOXA3, CREB3L3, SLC25A47, CYP3A4, ALDOB, AHSG, SERPINA7, CFHR5, F11, OIT3, UGT1A4, MAT1A, SLC17A4, FGG, APOA2, UGT2A3, TTR, UGT2B7, APOA1, F7, ANGPTL8, GJB1,
SULT2A1, C8B, APOA4, SLC17A2, MTTP, UGT2B4, PCSK9, CPB2, UGT2B10, GSTA2, FGA, APOH, IGFBP1, FGL1, HAO1, NR1H4, F9, PLA2G12B, FGB, SMLR1, MOGAT2, APOA5, SAA4, UGT2B27P, SLC39A5,
AMBP, MBL2, CYP2C19, APOC3, MTND4P20, FETUB, ALB, C3P1, TRIM15, LDLRAP1, SLC2A2, SERPINC1, FABP1, UNC93A, AGXT, UGT1A3, HNF4A, PON1, AFM, OTC, NR1I2, LDLR, G6PC1, CFHR2, SLC28A1,
APCS, NPC1L1, SLC22A7, ABCG8, CYP2C18, F13B, PRAP1, KNG1, SERPINA4, NR0B2, SERPINA6, PKLR, ADH6, ENPP7, CPN1, A1CF, SERPINA11, PAH, F2, SLCO1B1, APOB, ABCG5, HNF1A, GC, TMEM82,
AADAC, TM4SF4, SLC17A1, AGXT2
